# salivary gland body primordium

Organism: Drosophila melanogaster
Source: FlyBase phenotype annotations (phenotypic class, or the anatomical structure affected)

Primordium that will form the secretory body of the embryonic/larval salivary gland. This primordium is first apparent as two epidermal placodes on the medial surface of the labial buds during stage 11. These placodes invaginate during embryonic stage 11 to form simple tubes on each side of the embryo that are positioned approximately along the dorso-ventral axis. Once internalized, the primordia migrate posteriorly during embryonic stage 12. They fuse to the developing salivary gland common duct by stage 13 and shortly after begin to show signs of secretory activity.

Genes whose perturbation gives this phenotype (1):
- fog (folded gastrulation): fog<RA67> (embryonic stage 11) PMID:28263180

Identifier: FBbt:00005512
Synonyms: P1 SalG
Parent terms: is a developing embryonic structure; is a primordium; is a ventral ectoderm derivative; part of extended germ band embryo; part of dorsal closure embryo; part of presumptive embryonic salivary gland
